Organism: Homo sapiens
Source: Probes & Drugs

Targets (4):
- FFP: biochemical pActivity 4.4
- GFER (growth factor, augmenter of liver regeneration): biochemical pActivity 4.89
- POLB (DNA polymerase beta): biochemical pActivity 4.75
- TGR: biochemical pActivity 4.4

Compound: WAY-348461
